# hsa-miR-24-3p (part 2 of 3)

Organism: Homo sapiens
Source: DIANA-TarBase v9

Targets supported by HITS-CLIP, continued:
SYCN, SYN1, SYN3, SYNE2, SYNGAP1, SYNGR1, SYNJ1, SYNJ2BP-COX16, SYNM, SYNPO, SYP, SYS1-DBNDD2, SYT13, SYT14, SYT3, SYT4, SYT5, SYT7, SYTL4, SZT2, TACC1, TACC2, TACR1, TAF13, TAF1B,
TAF5, TAF9B, TAGLN3, TANC2, TANGO2, TANGO6, TAOK3, TAP1, TARBP1, TARS2, TARS3, TASOR, TAX1BP3, TBC1D17, TBC1D2B, TBC1D30, TBC1D4, TBC1D9, TBCC, TBCEL, TBKBP1, TBX2, TCAF1, TCEA1, TCF7,
TCN2, TCP11L2, TDG, TDRKH, TEAD1, TEAD2, TECPR1, TECTA, TENM2, TENM3, TENT4B, TERF1, TESK2, TEX14, TEX22, TF, TFAP2A, TFAP2C, TFE3, TGFBR1, TGFBR2, TGFBR3, TGFBR3L, TGIF1, TGIF2,
TGS1, THBS1, THOC2, THOC7, THSD1, THY1, THYN1, TIAL1, TICAM1, TIGAR, TIGD2, TIMELESS, TIMM10B, TIMM21, TIPARP, TJAP1, TLCD5, TLK1, TLN2, TM9SF1, TMCC3, TMED9, TMEM106B, TMEM108, TMEM120A,
TMEM120B, TMEM131L, TMEM132A, TMEM132B, TMEM145, TMEM163, TMEM168, TMEM170B, TMEM171, TMEM175, TMEM181, TMEM183A, TMEM184B, TMEM185B, TMEM198, TMEM250, TMEM268, TMEM33, TMEM35A, TMEM50B, TMEM52B, TMEM59L, TMEM67, TMEM74B, TMEM98,
TMF1, TMOD3, TMTC1, TMTC2, TMTC4, TMX2-CTNND1, TMX3, TNF, TNFSF15, TNIK, TNKS2, TNNI3, TNR, TNS1, TNXB, TOGARAM1, TOMM40, TOMM40L, TOP2A, TOPORS, TOR1AIP1, TOX, TP53BP1, TP53INP2, TPBG,
TPP1, TPP2, TPST1, TPTEP2-CSNK1E, TRA2B, TRAF2, TRAF5, TRAK2, TRAPPC11, TRAPPC12, TRAPPC2, TRAPPC5, TRERF1, TRIM11, TRIM14, TRIM16, TRIM21, TRIM24, TRIM3, TRIM32, TRIM47, TRIM5, TRIM63, TRIM9, TRIP12,
TRIP4, TRMT61A, TROAP, TRPC5, TRPM4, TRPM7, TRPS1, TRPV3, TSC22D3, TSEN2, TSHZ1, TSLIG2, TSNAX, TSPAN13, TSPAN2, TSPOAP1, TST, TTBK1, TTBK2, TTC13, TTC17, TTC19, TTC21B, TTC27, TTC28,
TTC3, TTF2, TTK, TTL, TTPAL, TTYH1, TUBA1A, TUBA4A, TUBA8, TUBG2, TUBGCP3, TUFT1, TUG1, TUT1, TUT4, TWSG1, TXLNA, TXNDC12, TYROBP, TYW5, U2AF2, U2SURP, UBAC2, UBAP1L, UBAP2L,
UBE2G2, UBE2J1, UBE2L6, UBE2M, UBE2Q2, UBE3B, UBL3, UBL7, UBN2, UBOX5, UBQLN2, UBR3, UBTD2, UBXN7, UCHL1, UCK1, UCKL1, UFD1, UGT8, UIMC1, ULK2, UNC119B, UNC45A, UNC5A, UNC5B,
UNC5C, UNC5D, UNC79, UNC80, UNK, UPF2, UPF3A, UPP1, UQCC1, UQCRB, UQCRC1, UQCRC2, UQCRFS1, URGCP-MRPS24, UROD, USE1, USP11, USP14, USP19, USP24, USP37, USP4, USP47, USP8, USP9X,
UTP20, UTRN, VANGL2, VAPA, VARS2, VASH2, VAT1L, VEGFA, VEZT, VIRMA, VMP1, VPS13A, VPS13C, VPS13D, VPS28, VPS33B, VPS35L, VPS39, VPS53, VPS54, VPS8, VSIG10, VSTM2L, VWA8, VWC2,
VWF, WAPL, WASF3, WASHC3, WASHC4, WASHC5, WBP11, WDFY3, WDR17, WDR18, WDR24, WDR33, WDR43, WDR44, WDR47, WDR48, WDR5, WDR6, WDR62, WDR7, WDR75, WDR91, WDTC1, WHAMM, WIPF2,
WNT5A, WSB2, WSCD2, WWP1, XPC, XPNPEP1, XPO5, XPO6, XPO7, XPR1, XRN2, XYLT1, YEATS2, YES1, YJU2B, YME1L1, YWHAE, YWHAH, YWHAQ, YY1AP1, ZBED3, ZBTB12, ZBTB16, ZBTB17, ZBTB21,
ZBTB22, ZBTB33, ZBTB34, ZBTB42, ZBTB43, ZBTB7A, ZC3H11A, ZC3H12B, ZC3H18, ZC3H7A, ZC3H8, ZC3HAV1, ZCCHC12, ZCCHC17, ZCCHC2, ZCCHC24, ZCRB1, ZDHHC14, ZDHHC16, ZDHHC17, ZEB2, ZFAND5, ZFHX2, ZFHX4, ZFP41,
ZFP91-CNTF, ZFYVE16, ZFYVE26, ZKSCAN1, ZMIZ1, ZMIZ2, ZMYM2, ZMYM3, ZMYM6, ZMYND11, ZNF12, ZNF121, ZNF133, ZNF134, ZNF136, ZNF148, ZNF24, ZNF276, ZNF277, ZNF280B, ZNF287, ZNF292, ZNF331, ZNF354C, ZNF384,
ZNF385A, ZNF385D, ZNF407, ZNF428, ZNF438, ZNF445, ZNF451, ZNF462, ZNF48, ZNF507, ZNF511, ZNF511-PRAP1, ZNF518B, ZNF570, ZNF579, ZNF585B, ZNF587, ZNF649, ZNF652, ZNF687, ZNF696, ZNF70, ZNF704, ZNF711, ZNF766,
ZNF777, ZNF830, ZNF862, ZNFX1, ZNRD2, ZRANB1, ZRANB2, ZSCAN2, ZSCAN21, ZWINT, ZYG11B, ZZEF1, ZZZ3

Targets supported by HITS-CLIP, Luciferase Reporter Assay (2):
- FGFR3 (fibroblast growth factor receptor 3)
- SFXN2 (sideroflexin 2)

Targets supported by HITS-CLIP, Luciferase Reporter Assay, Microarrays, PAR-CLIP, Western Blot, qCLASH, qPCR (2):
- MYC (MYC proto-oncogene, bHLH transcription factor)
- H2AX (H2A.X variant histone)

Targets supported by HITS-CLIP, Luciferase Reporter Assay, Microarrays, PAR-CLIP, Western Blot, qPCR (1):
- FEN1 (flap structure-specific endonuclease 1)

Targets supported by HITS-CLIP, Luciferase Reporter Assay, Microarrays, PAR-CLIP, qCLASH (2):
- ACVR1B (activin A receptor type 1B)
- MAP3K9 (mitogen-activated protein kinase kinase kinase 9)

Targets supported by HITS-CLIP, Luciferase Reporter Assay, PAR-CLIP (3):
- DYRK2 (dual specificity tyrosine phosphorylation regulated kinase 2)
- LDHA (lactate dehydrogenase A)
- NOTCH1 (notch receptor 1)

Targets supported by HITS-CLIP, Luciferase Reporter Assay, PAR-CLIP, Western Blot, qPCR (1):
- FOXM1 (forkhead box M1)

Targets supported by HITS-CLIP, Luciferase Reporter Assay, Western Blot (1):
- BRCA1 (BRCA1 DNA repair associated)

Targets supported by HITS-CLIP, Microarrays (83):
MBOAT1, ENTPD6, PURB, RAB4B, CTDSP2, HPCAL1, MATR3, GUCD1, GGA2, NEDD4L, GALNT4, SLC25A15, NDST1, KLHDC3, ELP1, TOMM34, DCP2, PLAGL2, CTDSPL, ELF4, FAT3, FBLIM1, DZIP1, RANBP3, CCAR1,
AACS, PDLIM5, NAT10, RAP2C, ATP6V1C1, OXSR1, CARD10, ZBTB44, PRMT2IP, MT1M, DENND4B, GRIK3, RNF144A, ADPGK, DNAL4, DTX3, LYRM1, DNAJB2, USP10, ZBED1, FZD4, NCOA6, NIPSNAP2, ERBB3, NLK,
PI4K2A, VPS25, DDHD2, ARHGEF18, PUM3, KLF11, HACD3, FNTB, TTC39B, SLC25A22, SERINC2, ADD3, MIX23, AP1M2, ESRP2, MTHFR, CIRBP, SLC5A6, UBE3A, KPNA6, PTPN9, POLR3D, ITGB8, VPS45, TP53INP1,
LARGE1, LLGL1, GK5, APBA1, BCL2L2, HS6ST2, BTBD3, METAP2

Targets supported by HITS-CLIP, Microarrays, PAR-CLIP (75):
AAMP, ABCE1, ACACA, ADD1, ADRM1, AGPAT1, AGPAT3, AKNA, AP3S2, ATP5MJ, ATXN7L3, BCL7A, BLTP2, CEP170B, CHD8, CLCN3, CMTM4, COP1, COPS7A, CTCF, CYB5B, DNAJB12, DNAJC16, DUSP16, EIF4G3,
EP400, FBXL18, FURIN, GDI1, GMFB, GOLGB1, GTF2E1, GTF3C2, HIC2, HIP1R, JADE2, JADE3, KAT6A, KATNB1, KIF3B, LBR, MAPKBP1, MARCKSL1, MEN1, MMS19, MRPS22, MTF1, MTF2, NEK6, NEO1,
NRIP1, OGDH, PAF1, PDPK1, POGZ, PPARD, PRSS8, PTCD3, PTGFRN, RALA, RC3H1, RNF213, SCML1, SCML2, SEMA4A, SLC35B2, SLC52A2, SMAD2, SNN, STX6, TBC1D13, TBPL1, VPS35, WIZ, ZMYND8

Targets supported by HITS-CLIP, Microarrays, PAR-CLIP, Western Blot, qPCR (1):
SH3PXD2A

Targets supported by HITS-CLIP, Microarrays, PAR-CLIP, qCLASH (21):
- MLEC (malectin)
- PDXK (pyridoxal kinase)
- GBA2 (glucosylceramidase beta 2)
- CCNB1 (cyclin B1)
- CDC25A (cell division cycle 25A)
- LMBR1L (limb development membrane protein 1 like)
- NET1 (neuroepithelial cell transforming 1)
- POLR3A (RNA polymerase III subunit A)
- MT1E (metallothionein 1E)
- ANKRD52 (ankyrin repeat domain 52)
- ATP13A2 (ATPase cation transporting 13A2)
- MIDN (midnolin)
- PPM1G (protein phosphatase, Mg2+/Mn2+ dependent 1G)
- MPI (mannose phosphate isomerase)
- LSM12 (LSM12 homolog)
- DCP1A (decapping mRNA 1A)
- NEK4 (NIMA related kinase 4)
- PROSER1 (proline and serine rich 1)
- PSMD1 (proteasome 26S subunit, non-ATPase 1)
- CCAR2 (cell cycle and apoptosis regulator 2)
- DHCR24 (24-dehydrocholesterol reductase)

Targets supported by HITS-CLIP, Microarrays, PAR-CLIP, qCLASH, qPCR (1):
- TOP1 (DNA topoisomerase I)

Targets supported by HITS-CLIP, Microarrays, PAR-CLIP, qPCR (5):
MAPK7, BCL2L12, MBD6, MCM4, PTPRF

Targets supported by HITS-CLIP, Microarrays, Western Blot, qPCR (2):
- E2F2 (E2F transcription factor 2)
- PAK4 (p21 (RAC1) activated kinase 4)

Targets supported by HITS-CLIP, Microarrays, qCLASH (20):
TTYH3, DUS1L, HTT, MAPKAPK2, NUAK2, GRINA, CSTF3, RNF40, MED24, THAP12, PLOD2, TRIOBP, RNF11, BOK, GIT1, NFATC2IP, AAK1, NCBP2, TRPC4AP, POLR2D

Targets supported by HITS-CLIP, Microarrays, qPCR (3):
TSPAN14, CNDP2, PER2

Targets supported by HITS-CLIP, PAR-CLIP (974):
SLC71A1 NR2C2 DBNDD1 C2CD2L CREBRF SF1 PPP1R10 EXOC1 CCNL2 ZBTB7B PGBD5 RSAD1 SPIN4 CDH1 KCTD21 PWWP3A NOSIP USP40 YARS1 B3GAT3 STAM2 APLP2 EIF2A TECPR2 SMC3
MFSD2A NCOA1 PACSIN2 PNPLA6 PPP1R9B ZBTB1 NIPBL MXI1 KLC1 PMEPA1 ARNT2 NFKB1 RTL5 MAP7D1 CFAP97 SHTN1 DNAJB14 LRRC41 NCKAP5L PI4KA SF3B1 RIMOC1 PSEN1 DBNDD2 HSPG2
RUSC2 ENSG00000250644 CASP3 SLC5A3 MED13 DAG1 BUD31 LRRC8D PPP6R1 ACTB KLC2 WDR45B PTK2 RNF20 GPRC5A CDC20 FBXO17 HDGFL2 BLTP1 NFIX CALU DDX1 CCT3 USP5 HIVEP2
SLC10A3 C12orf43 ARK2N MRPS26 MINK1 PSME4 GATA3 LSM14A GBF1 ERLIN1 ATP6AP1 SYTL2 UBE2I LRP10 GSE1 ESPL1 SH3RF1 TCFL5 WDR76 IDI1 KIF1C HERC2 MTPN MRPL57 GMDS
CREBL2 HLA-B MPDU1 WWC2 ZXDC BCL2L13 IER5L PRKACB EIF3B MEA1 SPTBN1 BRD2 CDC42EP1 COL6A1 SPRYD3 CUL3 CANX ATXN2L COL6A2 CPS1 ADGRL2 GPATCH8 CHD4 TNK2 KPNB1
CEP68 RAB5C TMEM209 STT3A NNT TRIM26 TOPBP1 LARP1 TM9SF4 PRKAR2A COPB1 TPR SH3BGRL3 ARL3 YTHDC1 MLST8 DCAF15 LOC114841035 NDUFS8 CDYL SORL1 RAB22A PPP1R37 HNRNPUL2 FZD5
SEMA7A SEC31A ECE1 ANXA11 SLC38A1 DLST MADD LMTK2 USP2 ZFP91 ANKRD13A HNRNPA1 SNRPD1 DHX15 PYGB CDK9 PDIA6 GET3 ZBTB4 LUZP1 EIF4A3 ZNF410 RDH10 RASL10B MEF2D
KIAA1549 PEG10 SLC25A46 PPP4R2 RBM12 XKR6 CFAP410 ZBTB18 CDKN1A GABARAP DDX3X LTN1 QARS1 ZNF638 RAD54L2 APRT TSKU ANKRD27 ATAD2 SLC25A1 HUWE1 BCL9 GIGYF1 RNF208 TOR1AIP2
FAM234B HLA-DPA1 TMEM245 CSTF1 IMMT KBTBD6 BMI1 CAPN15 NFIB ARCN1 MDM4 WWTR1 MBOAT7 ABHD4 HMGXB3 ANKRD17 LYPLA2 DOT1L WWC1 RANGAP1 SLC25A36 LPCAT4 MMP14 GPATCH2 PCDH1
WASF1 MAP2 MRPL3 MIER3 DST DUSP6 KBTBD2 CHD6 RIOK2 LMO4 ADAR MGA GPAA1 PTPRK KIDINS220 DLG5 AP1G1 CFL2 URB1 SPEN GOLGA2 MTA1 ADGRL1 CAD BEND3
NACC2 STRN ZFR MROH1 XPO1 NELFB ATP1A1 MARCHF6 BCOR ENSG00000198211 PRRC2C RAB2A AXIN2 UNC13B ABCC10 PELP1 ZNF142 HNRNPM FBXO45 EIF4G1 TSC1 NTM INSYN1 DUSP10 FAM168B
POU2F1 IPO13 USP54 PATL1 ETS2 LCOR ACOT8 FBXL19 TJP1 RFC1 CALM3 ZFX TAGLN2 PPP4R3B ZNF219 NAV1 SOCS6 TRIM56 CTTNBP2NL SMARCD1 CSE1L AKAP12 TLE5 ARPP19 CASK
NOP56 XRCC5 IRF2BPL UNC13A SLK FAM89B LOC128125822 LIPG LUC7L3 FLOT1 CDH24 CBX5 SENP3 DVL3 TXNDC5 CPEB3 KDF1 TNRC6C PTPN1 ZDHHC7 MMGT1 ATG3 RIC1 RAD21 ADNP
EXOC6B RPN2 SRRM2 FTSJ1 MTSS2 LGALS8 PIEZO1 B4GALNT3 ETNK1 KCTD15 NR1H2 MTMR3 BST2 VCPIP1 ZBED6 GGA1 D2HGDH ATF7IP ATRX GAS7 KBTBD4 IP6K2 HIVEP3 KNOP1 RFX1
POMT1 SPATA2 CTBP1 ZNF697 SNRPD2 SEC23B NCAPH HSP90B1 AFF4 ETF1 EDA2R NCOA3 RACK1 BACC1 GTF3C1 PLPBP LIMA1 CELSR3 SLC44A2 NDUFAF4 FBXL16 GRAMD1A ACTN1 CHM SYNJ2
HSP90AB1 TIAM1 SLC39A14 DAZAP1 TRIP11 ZNF236 MGAT2 TNIP1 CCDC88C KDM6B TPM3 BPTF STAT3 CREB1 JMY CD2BP2 RAB21 CHD2 MFHAS1 MPRIP MAT2A SPRY2 EMP2 RHBDL3 ZFC3H1
AXIN1 TMEM237 HNRNPA2B1 ST3GAL1 SETD5 NRBP1 RARA PALM RPRD2 SOX9 STX3 PCBP2 AGO2 EPS8 ZDHHC5 SEZ6L2 PDK2 SMG7 CXCR4 ARFIP2 PDLIM1 RTF1 OTUD7B ODF2 DYNC1H1
PRMT6 UBE4A NSD2 SIK2 UBFD1 MBTPS2 ZNF318 RSRP1 RNF31 B4GALT1 MAP4 UCK2 ABCA2 TNFRSF12A ZNF654 HMGCS1 TNC SEC16A LRFN3 TAOK1 TIAM2 ASF1B SPTBN2 IL4R PRAG1
AGAP1 TFPI H6PD SYNE1 SLC71A2 NR1D2 POP1 MRPL22 NCOA4 SLC27A4 NCOR2 HELZ FNDC3B IRF2BP2 KRT18 TULP4 NQO2 SLCO4A1 PHETA1 PLEKHG5 KIF26A GAA PIGQ CCDC71L TANC1
MSL1 CPT1A ASH1L E2F7 TENT4A FAM222B CHD5 SMAGP HIVEP1 SLC39A1 PHF20 NUP205 GOLM2 PRDM4 DLC1 EGFR PAQR3 KARS1 AGO4 SPINDOC CNOT8 CHSY1 PHLDB2 ZNF609 YIPF3
FAM171A1 PITX1 URB2 ABHD2 AP2B1 EMD PURA MYO19 SMARCC2 TMEM109 GRID2IP BCL2L1 TARBP2 VCP MAPK8IP3 ZNF740 YLPM1 MED13L NHLRC2 MUC5B PABPC3 CHPF HDHD3 SERPINH1 KDM3B
SNIP1 NOL4L ZSWIM8 ATP5PB MSANTD2 UBA1 EEF1A1 KLHL15 APBB2 LONRF1 IPCEF1 PRDM2 ADGRB2 CD164 CAB39 BICDL1 ARF3 HYOU1 PIP4K2B MYO9B CCN2 CDC25B SPTAN1 PIK3CB C11orf24
AP2A1 NOM1 AFAP1 ETFA CSNK1E PBX3 NFE2L1 RASSF8 HIF1AN ADCY3 TSC22D1 ATM IGSF3 RC3H2 CTSB FLNB TUBB4B UBTF SCAF1 ZKSCAN8 CMTM6 TFRC ARGLU1 GRB2 HIPK1
CHD1 PDCD1LG2 BOP1 GTF3C4 BRPF3 DDX17 LCLAT1 BBX CERS2 NPC2 RAP2A SMCR8 USP31 NFAT5 MYO18A SGCB NCKAP1 KMT5C ABT1 CNOT1 HERPUD1 SETD1A LONP1 EHBP1L1 NENF
SRCAP HDAC5 STK40 XTBD1 DOCK6 VKORC1 DICER1 CELF1 PSMA6 ETV1 ELK4 SCAP DYNLL1 PITRM1 CLIP1 TMEM131 COL4A1 PNRC1 CTSD PTK7 ZCCHC3 PCDH19 FAM193B FAM204A AGO1
ITGA5 ATAD2B CACNA1I TBC1D24 NUP160 MTRR FSTL1 NKRF LOXL2 MAP3K20 EGLN2 CMSS1 FOXO3 DSTYK E2F4 TEP1 SLC9A1 RGP1 IRGQ ZNF592 HCFC1 PHB2 AGAP2 G3BP1 XPO4
FASTKD5 FUT9 ZBTB20 PTBP3 CDK13 ITPRID2 SSU72 NCAPD3 MAU2 HSPA4 KDM1A JAK1 TSR1 WASL G3BP2 IGSF9B PIM1 CTDP1 ARHGEF5 CSDE1 SSRP1 UBA6 EIF4EBP2 LTBP4 TMEM121B
TAGLN PLD3 CCDC85C ELFN2 AK1 UBR1 BDP1 SYT1 DMD ZNF143 NUDT21 DNAJC1 HEATR5B QRICH1 C1orf115 PGM2L1 IP6K1 SRRM1 TBC1D1 KDM2A CSNK1A1 MARS1 PPP4C PJA2 YWHAG
EMC1 SMG1 NAA50 FBXW5 PLEKHM1 FNIP1 MAP3K2 BRD4 PVR ATP2A2 RRP7A PAK2 LHX6 IRF4 TYRO3 JUN NR1D1 ATP13A1 LASP1 RBM23 SOCS7 TERF2 GTPBP1 ATN1 SDC3
FRS2 PTGR3 LAMB2 SLC35A2 LAMB1 CALM1 SRPK2 GTF2A1 CNOT6 RBM10 PDCD10 RHBDF1 SRRT SORBS3 EXOC5 EIF3CL ENSG00000285382 SPECC1L PPP1R15A REEP2 HPS3 PRPF3 VCAN PGM1 AARS1
DYNLL2 SCD ARID1A DHX57 GATAD2A CRKL CLASP1 CIC MARF1 EGR1 TMEM11 PDE3B SLC19A2 PDZD8 ZC3H4 NDUFS1 NUP88 MGAT1 WNK2 WRNIP1 REV3L RPP40 MAST2 SOWAHC KAT6B
PHC2 SUPT20H TPX2 NUCB1 SUN2 BTAF1 PPL COPA PACS1 CD44 MLLT1 SUPT16H KRT19 TTLL7 CLSTN1 NLN ZNF362 SLC3A2 ZBTB37 ZFHX3 NEXMIF TMEM164 NSD1 HIF1A DARS2
RUBCN RPF2 KDM6A DNAJB11 GABPB1 ZNF562 NOVA2 ADIPOR1 ALDH18A1 UBA2 WRAP53 ZNF646 GATAD2B WIPI2 STXBP1 NUP188 AP3D1 H2BC4 COL12A1 HMOX2 JUND NFE2L2 SLC35F6 MYH9 SP4
CENPF LRFN4 NEURL1 ICE1 UBA52 FOXK2 DDX23 QKI SLC25A32 POC1B-GALNT4 BAHD1 RREB1 EPN2 GAPVD1 GPR158 PRKD3 BCAS3 STOM PRPF40A CDC6 CDKN2AIP NLGN2 EML4 APEH RPN1
MIEF1 PHLPP2 KIAA0513 VTI1B TTN TNPO2 SLC35E1 CDH18 INSR IL1A SREBF2 NMT1 RELA MCMBP TRIP6 TRIM71 PSMB3 WTAP MAPT UBN1 TNS2 DCTN1 NFATC3 YTHDF1 LRRC59
ZBTB40 PTDSS1 TET3 PEX19 CLPX CCNI PAN2 ACIN1 PSMD14 MANF NUMBL PFAS GTPBP10 TKT ARRB2 BIRC6 DHX8 USP7 SUPT6H RALY PDCD11 CTNND1 MFN2 KPNA1 CNP
MAP1B RAF1 PLEKHG3 GFPT1 CS CSF3 DNMT1 NUMA1 ARHGEF11 ARAP1 DYRK1A USP34 ZER1 CCT4 MAPRE3 STRN4 PIP4K2A SACS WEE1 BICRA NDRG1 DNAJC13 FBL SPRY4 RSL1D1
SBNO2 KIF1B ZNF516 ITPK1 RNF138 EIF4A2 FKBP8 CKAP5 GNL3L AKAP10 FAT1 UPF1 STX17 OSBP RPL8 SELENOF TUBGCP6 ACBD3 DPP9 ACLY MIDEAS ZNF281 ERCC3 AMIGO1 GALNT2
KDM5B RABL6 MLLT6 CAPRIN2 PSMC3 AMDHD2 CNPY3 AKAP13 TNRC6B MDC1 MAPK6 HDLBP PEA15 IFRD1 PSMD2 ELK1 ARLN NOTCH2 PDE7A TET2 XBP1 CEP192 POLRMT DAB2IP

Targets supported by HITS-CLIP, PAR-CLIP, qCLASH (222):
ABCF1, ABL1, ACTN4, ACVR2B, ADAM9, AGO3, AMOTL2, ANXA5, AQR, ARFGEF2, ARHGAP23, ARHGDIA, ARID5B, ATF6B, ATG2A, ATG9A, ATP5F1B, ATP8B2, AXL, B4GALT5, B4GAT1, BAG5, BCL2L11, C6orf47, C6orf62,
CAMSAP1, CAVIN1, CCDC117, CCDC6, CDK12, CDK16, CDR2L, CDV3, CEP76, CHIC1, CLPB, CNN2, CNOT9, COLGALT1, CPEB2, CSNK1D, CTXN1, DCBLD2, DCP1B, DDI2, DDIT4, DDX54, DIAPH1, DIP2C, DOLPP1,
DSP, DUSP5, EDC4, EFCAB14, EIF4B, ELL, EP300, EPAS1, EPHA2, ERP29, ESYT1, FAM120A, FASN, FLNA, FLNC, FN1, FOXK1, GAN, GCN1, GLYR1, GNE, GPATCH2L, GRSF1, GSTP1, GTF2B,
H2AC17, HECTD1, HIPK2, HK2, HMGA2, HNRNPDL, ILRUN, INTS1, IQGAP1, IRS1, IRS2, ITPR3, JPT2, KDM5C, KHSRP, KLHL11, KMT2B, KMT2D, LAMB3, LIMK1, LMNB2, LNPEP, LRPPRC, LRRC58, MAGI1,
MAPK1, MDN1, MEAF6, MGAT4B, MNT, MOV10, MRPS25, MT-CO1, MT-CO3, MT-ND4, MT-ND5, MTA2, MTCL2, MTDH, NCEH1, NF1, NHSL3, NIBAN2, NISCH, NOC2L, NOL6, NPEPPS, NPLOC4, NUAK1, NUCKS1,
NUDT3, NUFIP2, NUP210, OGT, OXTR, PABPC1, PAFAH1B3, PANK3, PHF20L1, PHLDA2, PIM2, PIP4P1, PKD1, PLEC, PLXNA1, PLXND1, PPP1R12C, PRKDC, PRPF8, PRR12, PRRC2A, PSMD4, PXN, RAB10, RAB11FIP1,
RASA1, RAVER1, RBM27, RIPK2, RNF10, RNF149, RNPEP, RPLP0, RPS16, RPS6KB1, SACK1H, SEC24C, SEC61A1, SESN1, SESN2, SETD1B, SETX, SF3B3, SIRPA, SLC1A5, SLC35F5, SLC7A5, SMARCA5, SMC1A, SNTB2,
SON, SP1, SPAG5, SPAG9, SREBF1, SRGAP1, SSH1, SSH2, STC2, TAF10, TBC1D25, TCERG1, TCF25, TLN1, TMEM178B, TMEM54, TNRC18, TOMM70, TOP2B, TRAF4, TRAM1, TRAM2, TRIB1, TRIM44, TRIO,
TRRAP, TSC2, TSC22D2, TUBA1B, TXNIP, UBE2K, UBE2R2, UBQLN1, UBR4, UBR5, UGCG, UHMK1, USP22, VARS1, VAT1, WDR26, WNK1, YOD1, ZCCHC14, ZFP36, ZNF408, ZNF503

Targets supported by HITS-CLIP, PAR-CLIP, qPCR (1):
E2F3

Targets supported by HITS-CLIP, qCLASH (193):
B4GALNT1 RIC8A SMARCC1 DARS1 ASXL1 DOCK7 SLC7A8 CAPRIN1 DNAJA2 NUP214 CBX4 RFX5 ATP5MG KMT2C EXOC8 TBCB EIF1AD ENPP1 POLR1A CDK11B CDK6 ABR USP21 ARID4B DIP2B
HELLS TNFRSF21 SPRED2 PARVA RAD23A RUSC1 TRIM33 CUL5 CDKN1C LRRC57 RHPN2 PREX1 RASL11B MTMR4 MRC2 RFK MICAL2 SEMA4G SCRN2 APH1B CDS2 CALR RPL31 LZTR1 SLC40A1
EPG5 ARHGEF17 FTL ATXN10 ARID2 DENND11 CD46 COPE SLC29A2 RAPGEF2 SDHAF2 LRCH3 STX7 GFRA1 ENSG00000289517 RPL13A RIN1 RAB6B KRT80 IGFBP3 ZNF776 CAND1 TNPO1 PFN1 PPME1
ELF3 PIGN LMF2 RRM1 PPFIA1 APEX1 DCTN5 PHKG2 RBBP4 UBR7 CRIM1 GNS JPH1 FGD6 ZNF805 PEF1 DDX41 CBFA2T2 SPG11 MACF1 RSF1 CREB3L2 EMC4 ENSG00000255439 ZMYM4
ENSG00000285238 MMP24 AKAP9 FOSL1 PXMP4 MGAT4A MTCH2 IGDCC4 DIS3 SFT2D2 EDEM1 PALM2AKAP2 TGFB2 RAB1B RAB33B UBE2W RAPGEF6 WDR59 PTAR1 AASDHPPT RTL8B TBC1D23 RNF103 GPT2 GARS1
CARMIL1 NUDCD3 ALG13 KLF6 USP32 CELSR2 SLC2A1 FCHSD2 QSER1 TMEM214 PTPN11 RPS6KA3 COG7 EDIL3 STRN3 CHAC1 SEL1L MMP16 ZSWIM6 NR6A1 RTCB CRTC2 IER3 TWF1 PYGO1
NCS1 ENSG00000273217 EPRS1 MYOF RAB3GAP2 CAV1 ZFAND3 SLC4A7 ARHGEF40 VWA5B2 IDE HPS6 UBE4B ITGA2 POC1A BZW1 SLC1A1 RNF130 ABCD4 PNN DCAF12 PDXDC1 MCAT IVD PLK3
CEP126 ARL4C DENND5B STXBP3 COPB2 CPSF4 ENSG00000288725 NHERF2 DERL2 C2CD3 HNF1B ARHGAP31 EDEM3 GPAT3 EMC7 RETREG2 DCAF10 RANBP2

Targets supported by Luciferase Reporter Assay (3):
DND1, MAPK14, SLC12A8

Targets supported by Luciferase Reporter Assay, Microarrays (1):
EIF2S3

Targets supported by Luciferase Reporter Assay, Microarrays, PAR-CLIP, Western Blot, qPCR (1):
- CDK1 (cyclin dependent kinase 1)

Targets supported by Luciferase Reporter Assay, PAR-CLIP (3):
- LDHB (lactate dehydrogenase B)
- CDKN2A (cyclin dependent kinase inhibitor 2A)
- NCSTN (nicastrin)

Targets supported by Luciferase Reporter Assay, PAR-CLIP, Western Blot, qPCR (1):
CDK4

Targets supported by Luciferase Reporter Assay, Western Blot (1):
- S1PR1 (sphingosine-1-phosphate receptor 1)

Targets supported by Luciferase Reporter Assay, Western Blot, qPCR (2):
- AURKB (aurora kinase B)
- CCNA2 (cyclin A2)

Targets supported by Luciferase Reporter Assay, qPCR (1):
IFNG

Targets supported by Microarrays (144):
- NOL9 (nucleolar protein 9)
- ANPEP (alanyl aminopeptidase, membrane)
- BEX1 (brain expressed X-linked 1)
- DRG2 (developmentally regulated GTP binding protein 2)
- SMC5 (structural maintenance of chromosomes 5)
- ALDH5A1 (aldehyde dehydrogenase 5 family member A1)
- TOR2A (torsin family 2 member A)
- PACSIN3 (protein kinase C and casein kinase substrate in neurons 3)
- CWC27 (CWC27 spliceosome associated cyclophilin)
- JRK (Jrk helix-turn-helix protein)
- AUNIP (aurora kinase A and ninein interacting protein)
- HMGB2 (high mobility group box 2)
- ACTL6A (actin like 6A)
- STK35 (serine/threonine kinase 35)
- NARF (nuclear prelamin A recognition factor)
- MIS18A (MIS18 kinetochore protein A)
- MYCBP (MYC binding protein)
- CTSS (cathepsin S)
- OARD1 (O-acyl-ADP-ribose deacylase 1)
- NAP1L1 (nucleosome assembly protein 1 like 1)
- SLC39A3 (solute carrier family 39 member 3)
- HBQ1 (hemoglobin subunit theta 1)
- EIF4H (eukaryotic translation initiation factor 4H)
- IGHMBP2 (immunoglobulin mu DNA binding protein 2)
- PCGF6 (polycomb group ring finger 6)
